# GATA2 (GATA binding protein 2) (part 5 of 7)

Organism: Homo sapiens
Source: UniBind robust binding sites
Method: ChIP-seq peaks with a well-placed motif match, within 1000 bases of a transcription start site; from most of the collection's experiments

Genes with a site, most supported first, continued:
NPM1, ENSG00000289731, RAB24, PRELID1, HMGB3P22, AC008443.9, AL359852.2, ENSG00000284823, FARS2, LYRM4, FARS2-AS2, AL031123.5, SLC35B3, ENSG00000181355, GCNT2P1, PAK1IP1, C6orf52, ENSG00000234261, ENSG00000217078, KDM1B, ENSG00000225832, LINC00581, ENSG00000220748, H3C6, H2AC9P,
GUSBP2, ENSG00000287966, H2AC13, H3C10, LINC00533, ENSG00000225864, TRIM10, PRR3, ABCF1, PPP1R10, MRPS18B, ATAT1, POU5F1, ABHD16A, MSH5, MSH5-SAPCD1, HSPA1A, HSPA1L, EHMT2, PRRT1, PBX2, ENSG00000225914, VPS52, RPS18, ZBTB9,
ENSG00000274259, PPARD, MIR5690, FKBP5, PNPLA1, STK38, RAB44, ENSG00000226976, RN7SL273P, ENSG00000204110, DAAM2, SRF, CUL9, GTPBP2, MRPS18A, ENSG00000231881, HSP90AB1, ENPP5, MEP1A, ENSG00000225730, ADGRF4, CYP2AC1P, ENSG00000216775, BEND6, PTP4A1,
ENSG00000262651, LOC124900229, ENSG00000230910, ADGRB3, KHDC1-AS1, ENSG00000243501, ENSG00000217268, MEI4, AL450327.1, LOC124901351, RPL35AP18, AL359715.3, ENSG00000216352, RNA5SP210, AL078599.2, HSPD1P10, CNR1, ENSG00000289931, ENSG00000280277, SRSF12, MDN1, MAP3K7, POU3F2, TSTD3P, LIN28B,
PREP, ENSG00000219088, MTRES1, PDSS2, LOC100420531, Z99289.3, ENSG00000289198, ENSG00000217241, RWDD1, ROS1, GJA1, NKAIN2, NCOA7, NCOA7-AS1, KIAA0408, BMPR1AP1, AL583803.1, STX7, TAAR5, TAAR2, MAP7, RPL7AP37, AL591468.2, NHSL1, ENSG00000236822,
ADGRG6, HIVEP2, ADAT2, UTRN, SHPRH, AL138916.1, LUADT1, STXBP5, ENSG00000236591, RNU7-3P, PCMT1, ENSG00000285889, ENSG00000231120, SSR1P1, AL450344.2, MTHFD1L, SYNE1, ENSG00000213078, ENSG00000218226, MAS1, PLG, ENSG00000292246, AL031121.3, HNRNPA1P49, CEP43,
ENSG00000289838, AL606970.5, AL136099.1, AL596442.2, MAD1L1, LFNG, ENSG00000188365, AC093620.1, ALG1L5P, LINC03016, COL28A1, ENSG00000229970, AC006150.1, CRPPA-AS1, AC006482.1, MIR1302-6, SP4, IL6-AS1, MALSU1, ENSG00000232627, ENSG00000234999, CYCS, ENSG00000289053, KIAA0087, ENSG00000280255,
HOTAIRM1, HOXA-AS3, MIR196B, HOXA11-AS, ENSG00000277966, ENSG00000278592, AC004549.1, SCRN1, AC007285.2, AC007036.2, MIR550A1, MIR550B1, RNU6-438P, ENSG00000287032, SEPTIN7, TRGV8, TRG-AS1, TRGV7, ENSG00000188185, MPLKIP, SUGCT, ENSG00000289403, GLI3, ENSG00000229497, UBE2D4,
ZMIZ2, MRPS17, LINC03006, LINC00174, LINC03011, ENSG00000232546, AUTS2, ENSG00000289042, POM121, AC211476.2, CCL26, PHTF2, TMEM60, ENSG00000232756, RPL13AP17, MAGI2, RNA5SP234, RPL10P11, EIF4EP4, ELAPOR2, AC003991.1, ENSG00000228928, FZD1, CYP51A1-AS1, AC000065.2,
SAMD9L, COL1A2, AC005021.1, ENSG00000231170, CCZ1P1, ENSG00000284707, MIR3609, TAF6, CNPY4, SERPINE1, ENSG00000236848, ENSG00000289956, ENSG00000290116, RNA5SP236, DNAJB9, THAP5, MIR3666, ENSG00000279086, MET, MTND4P6, MTCYBP6, WNT16, CADPS2, AC073323.1, ENSG00000186676,
CALU, FLNC, TNPO3, TPI1P2, AC011005.4, AC084864.1, UBE2H, ENSG00000244036, CPA4, AC007938.3, ENSG00000229858, H4P1, LOC101928782, AC083862.2, RNU6-1154P, RNU6-223P, LOC105375523, MIR490, LOC124900235, RPS17P12, TRIM24, RPS3AP28, ATP6V0A4, ZC3HAV1, LUC7L2,
BRAF, TRBV12-4, TRBV23-1, TRBV25-1, ENSG00000288882, TAS2R40, AC073342.2, ENSG00000213210, RNY4, RNY3, ENSG00000288997, LOC728743, EIF2AP1, KCNH2, FASTK, GALNT11, ENSG00000214106, AC099552.3, ENSG00000278998, ENSG00000253893, ERI1, MIR124-1HG, MIR1322, CTSB, ENSG00000254507,
MICU3, ENSG00000289225, MTND4LP26, NAT1, DOK2, ENSG00000254064, SORBS3, ADAM28, MIR6841, MIR3622B, ENSG00000279302, MIR3622A, AC108449.2, ENSG00000254086, AC026979.3, STAR, NSD3, ENSG00000253233, CHRNB3, ASNSP1, ENSG00000253330, MCM4, PRKDC, SNTG1, ENSG00000274295,
ATP6V1H, LYN, RNU6-596P, CYP7A1, AC120042.2, LOC105375878, LINC01299, COPS5, LOC105375888, ENSG00000253964, AC021785.1, SULF1, MSC-AS1, AC027018.1, RNU6-1300P, ZFHX4, RNU6-1220P, RPS5P5, AC009812.1, SLC10A5P1, CHMP4C, E2F5, ATP6V0D2, AC090572.3, RNA5SP272,
LOC101926956, ENSG00000275386, AC083836.1, ENSG00000253105, TSPYL5, MIR599, MIR875, FBXO43, ENSG00000253217, ANKRD46, YWHAZ, ENSG00000253355, AP001330.4, ATP6V1C1, AP003550.1, ENSG00000253997, LINC03084, ENSG00000253228, AC022634.2, LOC100420746, RAD21, RAD21-AS1, ENPP2, ENSG00000271219, LOC124902081,
DERL1, NDUFB9, TATDN1, AC084116.1, ENSG00000253543, CASC11, ENSG00000254275, AC103718.1, AC131568.1, AF228727.1, PTCSC1, RPL32P20, LINC02055, KCNK9, LINC01300, AC104417.2, NAPRT, ENSG00000279605, SACK1H, MIR4664, MROH1, ZNF252P-AS1, ZNF252P, RPL12P25, SLC1A1,
CDC37L1, CDC37L1-DT, JAK2, ERMP1, IL33, UHRF2, GLDC, MAHAC, AL161443.1, ENSG00000288042, TYRP1, LURAP1L-AS1, MPDZ, LINC01235, AL512643.2, AL512643.1, SNAPC3, RPS6, MLLT3, IFNE, H3P30, MTAP, ENSG00000264545, AL451123.2, MIR873,
AL589642.2, TRBV23OR9-2, PTENP1, PTENP1-AS, PRSS3, ENSG00000227383, KIF24, CCL27, RNU4-53P, CFAP95, CFAP95-DT, TRPM3, ALDH1A1, CARNMT1, RFK, GNAQ, PSAT1, RNU6-1035P, LOC124900283, FRMD3-AS1, KIF27, LOC101927575, AGTPBP1, AL390791.1, SECISBP2,
BICD2, LOC101928014, PTPDC1, ENSG00000286203, MIRLET7F1, MIRLET7A1, AOPEP, AL157936.1, ENSG00000158169, PTCH1, LOC158434, AL445531.1, MSANTD3, MRPL50, ALDOB, ENSG00000235901, SMC2, ZNF462, TMEM245, PALM2AKAP2, SVEP1, ECPAS, ENSG00000225513, WDR31, ALAD,
TEX48, ASTN2, TLR4, ENSG00000285082, CDK5RAP2, FBXW2, B3GALT9, TTLL11, NR5A1, MIR181A2HG, GARNL3, AL445222.1, TOR1B, EHMT1, MT-CO1, MT-TW, MT-TA, MT-TN, MT-TC, MT-TY, MT-ND5, MT-TH, MT-TS2, MT-TL2, XG,
HMGN1P33, TLR7, LOC105373133, ENSG00000199622, TRAPPC2, LOC124905268, LOC124905266, SCML1, PPEF1, ADGRG2, ENSG00000201592, ENSG00000201882, PRDX4, RNU1-142P, AL121578.3, LINC03099, EFHC2, ENSG00000224701, ENSG00000236751, SLC9A7, ZNF41, SYN1, ZNF630, AC244636.3, SLC38A5,
RBM3, AC115618.1, CLCN5, MIR532, MIR188, SMC1A, RIBC1, HUWE1, PHF8, ZC3H12B, ZC4H2, MIR676, SNX12, RPS4X, PGK1, ATP7A, ENSG00000248503, BRWD3, LOC124905202, APOOL, LOC124900498, ENSG00000231643, ARMCX4, BEX3, RAB9B,
ENSG00000288597, FAM199X, GAPDHP77, PLS3, RHOXF1-AS1, ZBTB33, ENSG00000235189, MBNL3, RNU6-972P, SNORD61, LINC00632, RN7SKP267, RNU6-383P, SLC6A8, RN7SL697P, ZNF622P1, EEF1A1P31, MTCP1, VBP1, VAMP7, ENSG00000114374, CASKP1, DPPA2P1, ENSG00000232634, MTND2P28,
MTND1P23, FAM87B, ENSG00000290784, ENSG00000272438, LINC02593, NOC2L, AGRN, C1orf159, AURKAIP1, CCNL2, MRPL20-AS1, ATAD3A, MIB2, NADK, AL590822.1, SKI, PANK4, CCDC27, LRRC47, ENSG00000289893, RNF207, ENSG00000226944, AL031848.2, ENSG00000270330, AL034417.4,
ENSG00000232912, RPL27P3, ENO1, RNU6-304P, SLC2A5, PIK3CD, ENSG00000233268, MTOR-AS1, FBXO6, ENSG00000278852, TNFRSF8, AL357873.1, FHAD1, CELA2B, DDI2, ENSG00000224459, FBLIM1, ZBTB17, ENSG00000291077, AL109627.1, SPATA21, NBPF1, AL137798.1, ENSG00000186301, PADI1,
ENSG00000225387, MIR1290, UBR4, OTUD3, PLA2G2E, PINK1, MIR6084, HSPE1P27, USP48, ENSG00000234397, ZBTB40, EPHB2, HNRNPR, ZNF436, GALE, AL590609.3, SRSF10, ENSG00000215905, AL445648.1, RNU6-1208P, ENSG00000261349, PAQR7, DHDDS, LOC124904769, ENSG00000229247,
NPM1P39, TMEM222, WASF2, CHMP1AP1, XKR8, AL512288.1, ENSG00000228589, MED18, EPB41, RPL27P4, SRSF4, ENSG00000237934, MECR, AC092265.1, MATN1-AS1, PUM1, ENSG00000229447, AL451070.1, PEF1, ENSG00000235790, AC114488.3, AC114489.1, ZNF362, PHC2, ENSG00000233246,
HMGB4, LOC100420336, TMEM35B, ENSG00000284773, ZMYM6, ZMYM1, ENSG00000271741, ZMYM4, LOC124900419, ENSG00000236274, PSMB2, CLSPN, COL8A2, TRAPPC3, EVA1B, LSM10, SNORA63C, AC117945.1, LOC124904023, GRIK3, ZC3H12A, LITATS1, MEAF6, GNL2, AL513220.1,
C1orf122, RPS2P13, LINC01343, AL354702.2, MYCBP, ENSG00000235549, AKIRIN1, NDUFS5, HPCAL4, RLF, COL9A2, ZFP69B, ZFP69B-DT, RIMS3, ENSG00000272145, SCMH1-DT, RNA5SP45, FOXJ3, ZMYND12, PPCS, ZNF691, ENSG00000225099, ATP6V0CP4, RNU6-880P, CDC20,
CDC20-DT, SZT2-AS1, MIR6735, KIF2C, DYNLT4, BTBD19, ENSG00000290041, RNA5SP47, ENSG00000229815, EIF2B3, GPBP1L1, MKNK1-AS1, MKNK1, CYP4B1, CYP4A44P, STIL, CMPK1, ENSG00000290466, ENSG00000291246, SPATA6, ELAVL4, ENSG00000230828, ENSG00000230585, CDKN2C, FAF1,
EPS15, RNU6-1281P, NRDC, CC2D1B, AL513218.2, ENSG00000265815, SLC1A7, CZIB, CZIB-DT, LRP8, ENSG00000225675, GLIS1, NDC1, ENSG00000225632, AL603840.1, ENSG00000260971, OMA1, AL035411.3, TACSTD2, CYP2J2, RNU6-1177P, ENSG00000236646, USP1, AL162400.1, ENSG00000234784,
ENSG00000233877, AK4, DNAJC6, C1orf141, RNU4ATAC4P, IL12RB2, LRRC7, LINC01788, AL513285.1, ENSG00000235782, AL513166.1, AC135803.1, AC104458.1, MIR7156, AK5, RN7SL370P, NEXN-AS1, FUBP1, RNA5SP23, PTGFR, IFI44L, LOC652549, AL353651.1, ENSG00000288822, SPATA1,
GNG5, CLCA1, ENSG00000286758, PKN2, GTF2B, GBP1, LOC105378842, CAPNS1P1, ENSG00000228175, LINC02788, HFM1, CDC7, BTBD8, RPL5, SNORD21, ENSG00000229052, MTF2, CCDC18, BCAR3, ABCD3, AC118469.2, MIR378G, CNN3, ENSG00000230427, PTBP2,
DPYD-AS2, DPYD, PLPPR4, ENSG00000231996, SLC35A3, AC118553.1, ENSG00000283761, RPL23AP90, ENSG00000230287, MIR553, ENSG00000271578, PRMT6, ENSG00000228665, SARS1, CELSR2, ENSG00000224927, AL450468.2, KCNA3, CEPT1, DRAM2, ENSG00000234020, RNU6-792P, INKA2, INKA2-AS1, ST7L,
CAPZA1, DENND2C, TSPAN2, ENSG00000233730, LOC112268234, ENSG00000232185, AL390066.2, CD58, LINC02868, TRIM45, VTCN1, ENSG00000224238, WARS2, WARS2-AS1, RNU1-75P, SEC22B, FCGR1BP, RNVU1-15, ENSG00000233586, AC246785.3, RNVU1-31, GPHRA, NBPF25P, PEX11B, GNRHR2,
NOTCH2NLA, AC241644.2, RNVU1-7, NBPF11, RNVU1-21, MIR5087, FCGR1A, H2BC18, H2BC20P, H2AC19, ENSG00000290792, APH1A, CIART, ENSG00000289041, MIR6878, ENSG00000203804, ENSG00000289457, UBE2D3P3, RPS27AP6, MINDY1, RFX5, RFX5-AS1, TUFT1, AL365436.2, MIR554,
RIIAD1, S100A11, SPRR2D, SNAPIN, AL513523.3, LOC101928059, JTB, JTB-DT, RAB13, ENSG00000285641, LTAP1, IL6R, PMVK, AL451085.1, PYGO2, ENSG00000271380, TRIM46, KRTCAP2, GBA1LP, MTX1LP, RUSC1, RUSC1-AS1, ENSG00000227773, RXFP4, ARHGEF2-AS1,
SSR2, LOC105371729, SEMA4A, LOC124900449, TSACC, CCT3, MRPL24, HDGF, INSRR, LRRC71, CYCSP52, ENSG00000286151, SMIM42, AL138899.1, OR10T1P, OR10AA1P, AIM2, ENSG00000290105, TAGLN2, RPL27AP2, PEA15-AS1, DCAF8, DCAF8-DT, NHLH1, SLAMF1,
CD244, F11R, ENSG00000228917, PFDN2, NIT1, UFC1, TOMM40L, SDHC, ENSG00000289106, FCGR3A, RPS23P9, MIR4654, C1orf226, NUF2, LOC127814295, LOC124904671, RNU6-171P, RXRG, RPS13P1, ALDH9A1, ENSG00000215838, ENSG00000234142, STYXL2, CREG1, RPS18P4,
MPZL1, ENSG00000227722, AL022100.2, QRSL1P1, ENSG00000229612, AL135926.2, LINC00970, LOC101928596, ENSG00000285622, ENSG00000234604, F5, RN7SL333P, RN7SL269P, ENSG00000224896, LOC124900454, ENSG00000213060, MIR3120, MIR214, AL139142.1, ENSG00000270084, GPR52, MRPS14, SCARNA3, PAPPA2, BRINP2,
ENSG00000213058, TEX35, LOC101928866, TOR3A, TOR1AIP2, QSOX1, ENSG00000289589, LINC01732, AL161734.2, ENSG00000233537, RGS8, ENSG00000271269, NPL, NMNAT2, NCF2, ENSG00000289099, ENSG00000290066, EDEM3, NIBAN1, ENSG00000279401, LOC124904471, ENSG00000288562, CDC73, B3GALT2, AL357793.1,
C1orf53, ENSG00000287989, ENSG00000233410, RIDAP1, RNU6-570P, CSRP1, CSRP1-AS1, AC092800.1, MIR5191, ENSG00000226862, SYT2, ENSG00000214796, FMOD, PRELP, ENSG00000236035, AL592146.1, REN, AL592114.3, RPL21P19, ENSG00000226330, LRRN2, NFASC, GYG2P2, EIF2D, MAPKAPK2,
IL19, FCMR, C1orf116, C4BPB, ENSG00000237074, CR1, CR1L, CD46P1, CD34, LINC01717, LAMB3, C1orf74, ENSG00000288738, LINC02608, PPP2R5A, SNORA16B, NSL1, TATDN3, RPL31P13, PROX1, ENSG00000283518, RRP15, LINC02869, LYPLAL1, LYPLAL1-DT,
SNX2P1, MARK1, ENSG00000221571, LOC124900455, DISP1, CAPN2, ENSG00000225334, SRP9, TMEM63A, LIN9, ENSG00000287627, ITPKB, NUCKS1P1, GUK1, RNA5S6, RN7SKP276, NUP133, ENSG00000223635, LINC01737, SPRTN, EXOC8, EGLN1, ENSG00000229228, ENSG00000274121, RN7SL299P,
AL360006.1, ENSG00000289377, ENSG00000258082, TBCE, LOC124904559, AL139161.1, AL122018.2, LGALS8-AS1, AL359921.1, ENSG00000289628, LINC01139, AL359551.1, KRT18P32, ENSG00000227854, HMGCS1P1, THAP12P8, MIR3123, AL359764.2, FH, TUBB8P6, PLD5, ENSG00000270859, AL590483.1, DESI2, COX20,
RNU6-1283P, RPL7AP82, RPL35AP6, AHCTF1, FGFR3P6, OR3D1P, OR1C1, PGBD2, DDX20P1, LARP4B, IDI2, AL513304.1, AL731533.1, PFKP, PITRM1-AS1, ENSG00000289994, ENSG00000229672, ENSG00000226005, AC022535.3, LINC00705, LOC105376380, GDI2, AL596094.1, ENSG00000240180, ANKRD16,
ENSG00000201581, AL390835.1, ENSG00000228027, PROSER2-AS1, UPF2, RNU6-88P, ENSG00000237540, SEPHS1, ENSG00000289585, ENSG00000234091, PTER, VIM, VIM-AS1, STAM, STAM-DT, MRC1, SLC39A12, SLC39A12-AS1, ENSG00000236960, AC069549.2, ENSG00000228860, LINC02643, MIR1915, MLLT10, AL358780.1,
ARHGAP21, PRTFDC1, ENSG00000285859, THNSL1, RNA5SP307, ENSG00000236894, PDSS1, SELENOOLP, ENSG00000279212, AL160291.1, MRPS21P5, MPP7, TPRKBP1, BAMBI, ENSG00000271220, RNU6-908P, SVIL, AL590068.1, KIF5B, RPS4XP11, CCDC7, ENSG00000286409, ITGB1, AL353600.1, ENSG00000226412,
PARD3, MIR3611, AL392046.1, ATP6V1G1P4, FZD8, AL590730.1, LOC124900298, ENSG00000224920, LINC00839, LINC02632, ENSG00000223910, ENSG00000271173, AL137026.1, AL137026.3, LOC105378289, ENSG00000231187, GLUD1P2, RBP3, ENSG00000254929, RPS6P14, MAPK8, ARHGAP22, ENSG00000248682, C10orf71, ENSG00000236208,
DRGX, C10orf53, SLC9A3P3, AC069547.2, ASAH2B, AL589794.2, LOC102724768, FAM13C, AC026391.1, LINC01553, ENSG00000122872, LINC02621, ENSG00000234489, EGR2, RNU6-543P, REEP3, MRPL35P2, ENSG00000277056, TET1, RNU6-697P, DDX21, VPS26A, PALD1, PRF1, ADAMTS14,
ENSG00000231366, UNC5B, VSIR, P4HA1, AC016394.2, PPP3CB, BMS1P4-AGAP5, GLUD1P3, BMS1P4, ENSG00000290737, POFUT4, ENSG00000279689, VCL, ENSG00000232342, DUSP13B, COMTD1, ZNF503-AS1, ENSG00000272692, LRMDA, AC010997.2, AC024603.1, RNA5SP321, POLR3A, AL731555.1, DYDC2,
AC069540.2, LINC01519, LOC105378402, GRID1-AS2, ATAD1, ENSG00000237205, ANKRD22, IFIT2, LOC124902477, LOC124902479, ENSG00000224851, FGFBP3, IDE, ENSG00000225118, FFAR4, FRA10AC1, ENSG00000280485, ENSG00000234724, NOC3L, AL365273.1, RNU6-271P, AL136181.1, RPL13AP5, MORN4, SLC25A28,
ENSG00000260475, ENTPD7, AL133353.1, COX15, CUTC, ENSG00000285932, NANOGP6, CYP2C23P, PHB1P9, SEC31B, LZTS2, KAZALD1-DT, LDB1, GBF1, NFKB2, ACTR1A, ENSG00000273485, LOC102724351, ITPRIP, AL589166.1, LINC01435, ENSG00000232728, XIAPP1, ADD3, ADD3-AS1,
DUSP5, AL136119.1, RPS15AP30, CASP7, TAF9BP2, PDZD8, EIF3A, ENSG00000289126, GRK5, MIR4681, RN7SL846P, MCMBP, NACAP2, AC009988.1, TACC2, IKZF5, ACADSB, AC068058.1, EDRF1-AS1, ENSG00000213170, ENSG00000287326, LINC01163, LOC124902559, EBF3, C10orf143,
JAKMIP3, ENSG00000224758, ZNF511-PRAP1, MTG1, IFITM3, AC136475.4, AC136475.5, SIGIRR, LOC124906938, RASSF7, LMNTD2, CDHR5, RPLP2, CRACR2B, POLR2L, TSPAN4, LINC02688, KRTAP5-2, IFITM10, ENSG00000230980, TNNI2, KCNQ1, KCNQ1-AS1, AC109309.1, AC127526.5,
AC127526.4, TRIM21, ENSG00000291144, ENSG00000231070, OR51A8P, ENSG00000290648, HBG2, HBE1, UBQLN3, OR52N2, APBB1, OR10A2, ZNF215, RIC3, RIC3-DT, LMO1, TRIM66, RPL27A, DENND2B, ASCL3, TMEM9B, ENSG00000254860, AC079296.2, DENND5A, SBF2,
AC011092.3, RNF141, IRAG1-AS1, CTR9, LINC02752, ENSG00000286959, RASSF10, ENSG00000254670, AC013762.1, RNA5SP331, PDE3B, ENSG00000255040, LINC02751, AC009869.1, ENSG00000289116, AC124798.1, HPS5, GTF2H1, LDHA, LOC124900310, MIR4694, AC090707.2, ENSG00000255418, BBOX1, AC110058.1,
ELP4, IMMP1L, ELP4-AS1, PAX6, AL035078.3, WT1, ENSG00000273908, ENSG00000277119, TCP11L1, CSTF3, CSTF3-DT, ENSG00000284969, LINC02721, ABTB2, ENSG00000255427, ENSG00000270491, AL133330.1, SLC1A2, AL135934.1, ENSG00000241228, COMMD9, AC009656.1, RAG1, TRAF6, ENSG00000280331,
HNRNPKP3, MIR129-2, HSD17B12, ENSG00000254512, ENSG00000283483, C11orf96, ACCS, AC010768.2, AC018716.1, LINC02716, LINC02710, AC116021.1, MDK, ZNF408, ARHGAP1, PACSIN3, MADD, MYBPC3, SLC39A13, SLC39A13-AS1, NUP160, ENSG00000254780, OR5M2P, SELENOH, ENSG00000254732,
OR5AZ1P, GLYATL1, AP001652.1, DTX4, RN7SL42P, OR5AN1, OSBP, TCN1, OOSP3, ENSG00000270929, ENSG00000214788, ENSG00000254952, MS4A5, PTGDR2, PRPF19, ENSG00000257052, VPS37C, VWCE, INCENP, AP003064.2, ROM1, HNRNPUL2, HNRNPUL2-BSCL2, STX5, STX5-DT,
TEX54, SNORD22, SLC3A2, SNHG1, SNORD25, SNORD26, CHRM1, RTN3, MARK2, FLRT1, AP000721.2, AP006333.1, FKBP2, LOC114841035, AP001453.2, KCNK4, KCNK4-CATSPERZ, SLC22A11, CDC42BPG, EHD1, RPS16P6, ATG2A, SNX15, SAC3D1, ZNHIT2,
AP003068.3, ENSG00000278952, ENSG00000255200, CDC42EP2, LOC105369344, ENSG00000289231, FAUP4, TALAM1, LTBP3, ENSG00000279093, SIPA1, FIBP, ENSG00000289560, RIN1, DPP3, BBS1, AP001885.2, RAD9A, TCIRG1, CHKA, ENSG00000255236, SMIM38, FGF19, ANO1, AP003555.2,
CTTN, ENSG00000246889, SHANK2, NADSYN1, AP003498.2, DEFB108B, DEFB130C, FOLR3, FOLR1-AS1, PLEKHB1, DNAJB13, PPME1, P4HA3, ENSG00000254974, ENSG00000227615, RNF169, AP001922.2, WNT11, LINC02757, ENSG00000224829, RNU7-59P, CLNS1A, KCTD14, USP35, KCTD21,
AP002768.1, MIR5579, TENM4, AP002802.1, ENSG00000227097, AP000893.2, LINC02951, PCF11, ENSG00000255311, TMEM126A, CREBZF, CCDC83, ENSG00000279742, ENSG00000254479, PICALM, MIR6755, HIKESHI, CCDC81, ME3, FZD4, ENSG00000254843, LOC101929104, RNU6-1135P, ENSG00000279733, RAB38,
ENSG00000249489, GRM5-AS1, SLC36A4, DEUP1, CEP295, HPRT1P3, ENSG00000250519, CWC15, MAML2, ARHGAP42, PGR, ENSG00000282728, MMP27, ENSG00000255221, RNU4-55P, AASDHPPT, KBTBD3, LOC101928535, ENSG00000254811, ENSG00000255065, RAB39A, AP002433.1, DDX10, RPS17P15, ENSG00000270202,
COLCA1, LOC100132078, AP002008.1, DIXDC1, RNU6-893P, TIMM8B, SDHD, ENSG00000255292, IL18, ENSG00000214264, PTS, ENSG00000288070, ENSG00000227487, TTC12, TTC12-DT, NNMT, NXPE2, ENSG00000257087, AP003174.1, AP000997.3, ENSG00000256717, ENSG00000279771, ENSG00000236437, LOC105369515, ATP5MG,
ENSG00000285827, PHLDB1, MIR6716, ENSG00000245385, LOC124902771, ENSG00000288047, OAF, TRPC6P5, AP001977.1, CRTAM, SNORD14C, AP001970.1, OR10G6, SLC5A4P1, ENSG00000229386, ENSG00000290695, LOC100421985, FYRD1, SIAE, CCDC15, CCDC15-DT, HYLS1, DDX25, VSIG10L2, CDON,
LOC105369591, FOXRED1, SRPRA, DCPS, TIRAP-AS1, ENSG00000278215, ENSG00000257271, LOC105369558, KCNJ1, TP53AIP1, ZNF123P, ENSG00000240121, ENSG00000289223, ADAMTS15, NTM, AP000911.1, LINC02714, ENSG00000285735, KDM5A, ENSG00000289832, ADIPOR2, ENSG00000271500, ENSG00000256721, AC005414.1, ENSG00000246627,
FOXM1, RHNO1, ENSG00000242444, FERRY3, RAD51AP1, LOC390282, ENSG00000255983, RN7SL391P, ENSG00000269968, MLF2, ENSG00000111671, DSTNP2, ATN1, MIR200C, C1RL, C1RL-AS1, NANOGNB, RPS20P29, ENSG00000255885, RPS20P28, ENSG00000255581, ENSG00000256171, ZNF705A, LINC02449, ENSG00000256552,
AC092745.1, PHC1, KLRG1, ENSG00000256817, DDX12B, KLRF2, KLRD1, ENSG00000256155, KLRC3, KLRC2, ENSG00000255641, ENSG00000290537, MAGOHB, STYK1, TAS2R12P, TAS2R13, SMIM10L1, AC134349.1, GPR19, DDX47, RPL37AP9, GPRC5A, HEBP1, HTR7P1, AC023790.2,
GSG1, ENSG00000256346, RN7SKP134, WBP11, C12orf60, PDE6H, RERG, LMO3, AC092110.1, ZKSCAN7P1, ENSG00000256879, GYS2, LDHB, ENSG00000285854, AC008250.1, ABCC9, ETNK1, ETNK1-DT, ENSG00000278969, ENSG00000255921, LINC02909, AC019209.2, AC019209.1, FGFR1OP2, TM7SF3,
AC092747.1, BMAL2, ENSG00000257037, AC087257.1, REP15, MRPS35, ENSG00000256377, ENSG00000256378, AC022079.2, ENSG00000257599, TSPAN11, SINHCAF, RNU6-618P, AMN1, AMN1-AS1, RNU6-1069P, ENSG00000242314, PKP2, RPL30P13, AC006197.2, GXYLT1, ENSG00000257674, MIR7851, ENSG00000240759, LOC400026,
PUS7L, IRAK4, NELL2, LOC100419293, ARID2, ENSG00000289229, AC004466.3, ENSG00000258051, AC024257.1, ZNF641, AC090115.1, AC117498.1, PRKAG1, KMT2D, RNU6-834P, LINC02395, AC025154.1, RACGAP1, MIR1293, FAM186A, RPL26P33, DIP2B, DAZAP2, BIN2, AC068987.3,
NR4A1, KRT7, KRT72, KRT73-AS1, ENSG00000258120, KRT2, KRT8, MYG1, CISTR, AC023794.6, SMUG1, COPZ1, ENSG00000257477, TESPA1, OR6C3, OR6C76, OR6C4, OR6U2P, CD63-AS1, SUOX, PA2G4, SLC39A5, TIMELESS, NAB2, NXPH4,
MARS1, ENSG00000257953, ATP23, ENSG00000257668, SLC16A7, ENSG00000251822, MIR548C, MIR548Z, AC078962.3, TBC1D30, ENSG00000288591, ENSG00000255866, HMGA2, RNA5SP362, TMBIM4, ENSG00000228144, ENSG00000225422, ENSG00000256077, DYRK2, LINC02421, SAXO6, ENSG00000234925, ENSG00000289595, AC025423.1, LYZ,
BEST3, RAB3IP, CNOT2, PRANCR, TBC1D15, AC025257.1, CAPS2, GLIPR1L1, AC121761.2, PHLDA1, PHLDA1-AS1, ENSG00000258304, LNCOG, CSRP2, ENSG00000257564, AC068993.2, SYT1, MIR1252, ENSG00000257894, ENSG00000257956, PAWR, AC093025.1, RASSF9, AC079598.1, ENSG00000258179,
RLIG1, ENSG00000139323, POC1B-GALNT4, AC025034.1, ATP2B1, ATP2B1-AS1, DCN, AC025164.2, AC138123.1, PLXNC1-AS1, PLXNC1, AC073655.3, AC073655.1, MIR5700, VEZT, FGD6, ENSG00000289437, ENSG00000289510, FAM149DP, METAP2, LINC02410, LTA4H, ENSG00000258251, ELK3, ENSG00000257169,
AC007513.1, ENSG00000273570, AC008055.2, TMPO, TMPO-AS1, ANKS1B, BLTP3B, ACTR6, SCYL2, DEPDC4, ENSG00000258288, ENSG00000283052, AC026108.1, AC084364.3, NFYB, CHST11, C12orf75, NUAK1, AC079385.3, RPL30P12, RNA5SP371, PRDM4, ENSG00000257426, LOC196469, MIR4496,
RNU7-169P, MVK, MMAB, AC084876.1, IFT81, ENSG00000279925, ATXN2, ATXN2-AS, ENSG00000257767, ENSG00000244060, NAA25, AC004217.1, HECTD4, RPH3A, MIR6762, PLBD2, SDSL, ENSG00000258244, LOC124903026, AC026765.2, AC125603.1, AC083806.2, AC026367.3, ENSG00000256311, CIT,
PXN-AS1, DYNLL1, NRAV, CABP1, AC069234.1, OASL, P2RX4, ANAPC5, ENSG00000286586, TMEM120B, RHOF, CFAP251, DIABLO, LOC128125816, CLIP1, ENSG00000280138, PITPNM2-AS1, SBNO1, SBNO1-AS1, MIR8072, RILPL2, TMED2, ENSG00000247373, SNORA9B, ENSG00000278861,
ENSG00000178882, RNU6-927P, MIR5188, LINC02359, LINC02372, LOC105370061, AC079949.2, ENSG00000256292, LINC02393, LINC02368, AC026336.3, AC073912.2, ADGRD1, AC137590.1, AC137590.2, ENSG00000279113, RNA5SP379, ZNF140, RNU6-55P, ENSG00000289235, GJB6, PPIAP27, SAP18, LOC124900339, ENSG00000231650,
SACS, LINC00327, SPATA13, ENSG00000273167, SPATA13-AS1, LOC101927375, PSPC1P2, CPAP, LINC00463, CDK8, ENSG00000289827, EIF4A1P7, SLC46A3, ENSG00000179141, USPL1, ENSG00000286286, ENSG00000277319, BRCA2, ZAR1L, PDS5B, AL138820.1, STARD13-AS, RFC3, AL161891.1, LINC00457,
AL390071.1, SPART-AS1, SPART, TCEAL4P1, ENSG00000232378, RN7SKP1, POSTN, ENSG00000229437, PROSER1, NHLRC3, XTBD1P3, ENSG00000288542, FOXO1, MRPS31, SUGT1P3, VWA8, VWA8-AS1, ENSG00000229928, GTF2F2, RN7SKP4, ENSG00000277358, RUBCNL, RNU2-6P, AL157369.1, MED4,
PPP1R26P1, AL392048.1, RCBTB2, AL157813.1, ENSG00000289900, FNDC3A, CDADC1, ENSG00000288743, PHF11, ENSG00000176882, TRIM13, MIR3613, ENSG00000277752, ENSG00000275559, ENSG00000276089, ENSG00000273541, FAM124A, WDFY2, ATP7B, AL450423.2, LINC00458, AL442636.1, RNA5SP30, MIR4704, AL160254.1,
ENSG00000276841, LINC00348, RNY1P5, LINC00347, UCHL3, ENSG00000261553, ENSG00000223458, AC000403.1, MYCBP2-AS2, SLAIN1, MIR3665, OBI1, ENSG00000281721, ENSG00000226370, ENSG00000283130, ENSG00000261666, ENSG00000235879, MIR17HG, LOC105370315, GPC5-AS1, LINC00391, ENSG00000223298, CLDN10-AS1, DNAJC3-DT, OXGR1,
RN7SKP8, ENSG00000285448, ENSG00000280734, PCCA, ENSG00000274605, ENSG00000234354, ENSG00000237082, ENSG00000229975, MIR4705, ERCC5, RNA5SP38, AL157762.1, TNFSF13B, AL161431.1, ENSG00000229792, ENSG00000233644, AL353704.1, ATP11A, ENSG00000274922, F10, ADPRHL1, ATP4B, LINC00454, ENSG00000232487, OR11H5P,
OR6S1, RNASE1, ENSG00000259130, NDRG2, TRAV12-2, TRDJ4, TRAJ58, TRAJ56, TRAJ27, TRAJ21, TRAJ20, TRAC, OXA1L, OXA1L-DT, SLC7A7, ENSG00000259132, CDH24, ACIN1, HOMEZ, BCL2L2, PABPN1, AL049829.2, LOC105370409, IPO4, AL136295.17,
AL136295.7, NEDD8, NEDD8-MDP1, DHRS1, NOP9, ADCY4, LOC124900350, ENSG00000257503, NOVA1, MIR3171, AL356756.1, G2E3, HEATR5A, HEATR5A-DT, DTD2, ENSG00000203546, EGLN3, ENSG00000258897, RALGAPA1, BRMS1L, AL162311.3, ENSG00000258690, LINC00517, AL392023.1, SSTR1,
LINC00639, AL121809.2, RPL32P29, POLE2, ENSG00000289531, RN7SKP193, NIN, AL133485.3, LINC00640, AL365295.1, LOC124903317, ENSG00000285774, RPL7AP4, KTN1, TMEM260, ARID4A, ENSG00000258650, PCNX4, PCNX4-DT, ENSG00000258896, SIX1, SIX4, ENSG00000258445, ENSG00000258777, SYT16,
ATP5F1AP4, KCNH5, LOC124903437, RNU7-116P, AL122035.2, RPPH1-2P, MAX, FUT8, ENSG00000276116, LINC02290, PLEKHH1, ENSG00000274666, RN7SL108P, RPL12P7, AL133313.1, ENSG00000289180, COX16, MAP3K9, ENSG00000275630, PCNX1, AC004817.5, SNORD56B, PSEN1, ENSG00000133961, RIOX1,
ACOT2, NDUFB8P1, MIR4505, ABCD4, ENSG00000258769, AC013451.2, ENSG00000222604, DLST, EIF2B2, ACYP1, ZC2HC1C, NEK9, AL049780.2, TMED10, AL691403.2, ENSG00000289340, FOS, ENSG00000259687, ENSG00000242951, ERG28, ESRRB, AC007686.4, LINC02289, ENSG00000258917, AF099810.1
